peptidyl-arginine omega-N-methylation (GO:0035247)
Danio rerio, FishEnrichr library GO Biological Process 2018

Set type: genes annotated to a Gene Ontology biological process

Genes (10):
carm1 carm1l LOC556054 prmt1 prmt2 prmt3 prmt6 prmt7 prmt8b prmt9
